Disease: Localized chronic periodontitis
Species: Homo sapiens
Database: DisGeNET, all sources
UMLS: C1719497
Class: Disease or Syndrome

Score below 0.1, mostly text-mined (6):
OPN1MW GOLGB1 KLHDC2 SOST OPN1MW2 OPN1MW3
